GO term: 3'-5' DNA/RNA helicase activity
Species: Candida albicans SC5314
Database: Gene Ontology annotations
Description: Unwinding of a DNA/RNA duplex in the 3' to 5' direction, driven by ATP hydrolysis.
Identifier: GO:0033679
Synonyms: 3' to 5' DNA/RNA helicase activity; ATP-dependent 3' to 5' DNA/RNA helicase activity; ATP-dependent 3'-5' DNA/RNA helicase activity
Parent terms: is a DNA/RNA helicase activity
Aspect: molecular function
Evidence codes: IEA electronic annotation

Genes annotated directly (3):
- MCM6 (MCM DNA helicase complex subunit): contributes to, IEA
- CDC54 (MCM DNA helicase complex subunit): contributes to, IEA
- CDC47 (DNA replication licensing factor MCM7): contributes to, IEA
